assemblydisassembly
Homo sapiens, Harmonizome dataset GeneRIF Biological Term Annotations

Set type: biological term
Association: gene-biological term associations from literature-supported statements describing functions of genes
Measurement: association by literature curation

Genes (7):
- IQGAP1 (IQ motif containing GTPase activating protein 1)
- ITSN1 (intersectin 1)
- PAAF1 (proteasomal ATPase associated factor 1)
- PPP2R5C (protein phosphatase 2 regulatory subunit B'gamma)
- PRKCA (protein kinase C alpha)
- PRKCB (protein kinase C beta)
- TRPV1 (transient receptor potential cation channel subfamily V member 1)
